transforming growth factor beta receptor activity, type I
Rattus norvegicus, Gene Ontology annotations

Combining with a complex of transforming growth factor beta and a type II TGF-beta receptor to initiate a change in cell activity; upon binding, acts as a downstream transducer of TGF-beta signals.

Identifier: GO:0005025
Synonyms: type I TGF-beta receptor activity; type I TGFbeta receptor activity; type I transforming growth factor beta receptor activity
Parent terms: is a transforming growth factor beta receptor activity
Aspect: molecular function
Evidence codes: IBA biological aspect of ancestor; IEA electronic annotation; IMP mutant phenotype; ISO sequence orthology; ISS sequence or structural similarity

Genes annotated directly (5):
- Acvrl1 (activin A receptor like type 1): enables, IBA; ISO
- Acvr1 (activin A receptor type 1): enables, IBA; ISO
- Bmpr1a (bone morphogenetic protein receptor type 1A): enables, IBA; IEA; ISO
- Tgfbr1 (transforming growth factor, beta receptor 1): enables, IMP PMID:17505012; IMP PMID:18684975; IMP PMID:8272871; ISS; 2 more
- Bmpr1b (bone morphogenetic protein receptor type 1B): enables, ISO
